microRNA set: DPH7
Species: Homo sapiens
Database: miEAA, NPInter mature

microRNAs (64):
hsa-miR-10a-3p, hsa-miR-10b-3p, hsa-miR-1197, hsa-miR-125a-3p, hsa-miR-125b-5p, hsa-miR-135b-5p, hsa-miR-138-2-3p, hsa-miR-140-3p, hsa-miR-141-3p, hsa-miR-145-3p, hsa-miR-15b-5p, hsa-miR-16-1-3p, hsa-miR-187-3p, hsa-miR-193b-3p, hsa-miR-195-3p, hsa-miR-199a-5p, hsa-miR-199b-5p, hsa-miR-200a-5p, hsa-miR-202-3p, hsa-miR-204-3p, hsa-miR-211-3p, hsa-miR-212-5p, hsa-miR-217-5p, hsa-miR-218-1-3p, hsa-miR-22-3p,
hsa-miR-25-3p, hsa-miR-296-3p, hsa-miR-31-5p, hsa-miR-3184-3p, hsa-miR-328-3p, hsa-miR-329-3p, hsa-miR-331-3p, hsa-miR-335-3p, hsa-miR-338-3p, hsa-miR-339-5p, hsa-miR-362-5p, hsa-miR-375-3p, hsa-miR-377-3p, hsa-miR-378a-5p, hsa-miR-378b, hsa-miR-378c, hsa-miR-378d, hsa-miR-378e, hsa-miR-378f, hsa-miR-378h, hsa-miR-378i, hsa-miR-382-5p, hsa-miR-409-5p, hsa-miR-422a, hsa-miR-424-5p,
hsa-miR-431-5p, hsa-miR-4319, hsa-miR-433-3p, hsa-miR-455-3p, hsa-miR-493-5p, hsa-miR-497-3p, hsa-miR-5195-3p, hsa-miR-520f-3p, hsa-miR-615-3p, hsa-miR-665, hsa-miR-668-3p, hsa-miR-7-2-3p, hsa-miR-760, hsa-miR-874-3p
